# Pancreas (part 1 of 2)

Organism: Homo sapiens
Source: Harmonizome dataset Roadmap Epigenomics Cell and Tissue Gene Expression Profiles
Set type: cell type or tissue
Association: gene-cell type or tissue associations by differential expression of gene across cell types and tissues
Measurement: gene expression by RNA-seq

A large lobulated gland of vertebrates that secretes digestive enzymes and the hormones insulin and glucagon. (BRENDA Tissue and Enzyme Source Ontology, BTO_0000988)

High expression (1474):
KLHDC4, AGAP5, MKNK1, AUP1, SNAPC4, CLASRP, IGHMBP2, ENKD1, POLL, SNRNP70, CENPT, TSNARE1, ZNF692, ANKS3, TUT1, CXXC1, QTRT1, PHRF1, ARFGAP1, INO80E, CEP164, TAF6L, ZNF444, CCDC9, CCDC24,
PLEKHH3, DPH7, ULK1, ING5, INTS11, PGGHG, TBC1D17, PILRB, FSCN2, PIDD1, TMEM234, LRRC75B, WASH6P, DRC4, SKIC2, WDR90, KIFC3, ZNF513, SLC25A25, KPTN, E4F1, RETREG3, ABHD11, ANAPC2, C19orf73,
MZF1, ZFTRAF1, FHIP2B, FBXL8, HSF4, PLXNB1, SH2D6, TMUB1, ACAD10, EME2, SGSM3, SLC38A10, PRR22, ATAD3B, UVSSA, HOOK2, TRMU, CDK5RAP3, FASTK, GOLGA8B, ACADVL, RAD9A, SYMPK, ZGLP1, ZBTB48,
KAT2A, CDK10, ABCC10, ATP6V1B1, PRPF40B, CLBA1, RAB40C, KSR1, CACTIN, U2AF1L4, MIB2, DEF8, DNASE1L2, CRACR2B, RRBP1, CUZD1, PNPLA7, EDF1, FAM193B, SH3GLB2, PDIA2, SHC2, SH2B1, LMNTD2, COASY,
COMTD1, HIP1R, TUBGCP6, TUBG2, MYBBP1A, ARL16, DPH1, ZNF205, LRRC14, TRMT1, PICK1, AGAP9, PNKP, NEURL4, CLK2, AKAP8L, AKAP7, INAFM1, TRPV1, SHROOM1, SPG7, STX18, PQBP1, MIR4763, RAB24,
GNMT, CDRT15P3, THBS3, COQ4, GIGYF1, ZNF710, TEPSIN, CDK3, MROH1, MXD3, COL27A1, CC2D1A, OSBPL2, ARSA, CTRL, MOB3C, LMF2, MAPK8IP3, GOLGA3, RABL6, BCS1L, TCIRG1, FBXL6, COL28A1, WDR97,
ZNF512B, TPRN, NRBP2, NOXA1, AGAP10P, EPOR, RING1, TRMT2A, D2HGDH, NDOR1, GCAT, AKAP17A, SRRT, RASSF7, TAF1C, BRSK2, RHOT2, INO80B, GGT7, FCSK, FXYD2, HYI, OGFOD3, CCDC57, MST1L,
PPP2R2D, TPST2, TMEM259, ANKRD24, GMPPA, EXD3, DRICH1, THOP1, DZIP1L, HEXD, IRF3, FAAH, GLI4, RGL3, NUDT14, PLA2G4B, KIFC2, PPP1R16A, TELO2, DDX51, EXOC7, ECE2, HEMK1, SLC43A1, DMAP1,
SYCE1L, PLA2G6, GOLGA8A, WDR13, CAMKK1, ARHGDIG, NFKBIL1, TBC1D3H, SLC2A11, TTC21A, CLCNKA, PIGQ, MAN2C1, SIDT2, FAAP100, BRF1, TPCN1, OGFOD2, DNAJC17, ACAD8, WASH4P, WDR6, ADAMTS17, ZNF433, SLC39A5,
ARHGEF40, ZNF133, HID1, LMF1, DNAJC4, AGAP6, BEGAIN, CCHCR1, EEF1D, IFT172, SART1, CROCC, NPRL2, SCMH1, TJAP1, OSBPL7, SSR4, ATG4B, CIRBP, INTS1, GSTT2B, TBC1D3F, CCDC61, RAB11FIP3, TMEM52,
CDC37, POLRMT, PPP1R36, TBC1D3B, LZTR1, POFUT2, MSRB1, RAB26, USP35, MTHFSD, DUS3L, NPEPL1, JMJD7-PLA2G4B, PCSK4, NMRAL1, NOC2L, GAK, RNF31, RSAD1, GGTLC2, RWDD2A, SCNN1D, MAN2A2, RFNG, NME3,
ZMIZ2, FBF1, REX1BD, CIAO3, TMEM175, CCNL2, C1orf159, GSTT2, FAIM, RBM6, PSEN2, ZNF653, CNOT12, SCUBE2, MTERF2, NCAPH2, EP400P1, ZNF707, URGCP, YJU2B, FAM3A, ELMOD3, AARS2, EIF2B4, ASB6,
CHKB, LLGL2, ZNF784, MIR29B2CHG, CTBP1, PISD, ZNF841, ACTR1B, TSC2, PDCD4, ANKRD53, LENG8, GOLGA2, DHRS12, CPSF1, RECQL5, PALM3, ALDH16A1, IQCK, LRP5L, NUDT18, CDAN1, C19orf44, PNLDC1, DCDC2,
FKBP2, MAP2K7, TSNAXIP1, RXRB, LAMA5, NUDT22, ACAP3, TRPT1, COL18A1, IFT20, SPTBN5, ADCK5, FAM221A, INSR, ZSWIM8, LRRC56, MAGIX, ZNF524, METTL25B, AP4M1, PRPF31, VPS9D1, MSANTD1, CSAD, CDK9,
PNPLA2, HOMER2, NBEAL2, FBXL9P, FAM50A, MORN1, NPFF, RABEP2, NPIPB15, LUC7L, ZNF706, ZNF76, GORASP1, ZNF500, FDX2, ZBTB17, SZT2, B4GALT7, CFAP119, NAT9, GIPR, CCDC154, CCDC110, KATNIP, CAPN15,
PAN2, SLC45A4, CRAMP1, NUTM2A, DUS1L, TP53I13, DDIT4, SUGP1, BCAT2, OBSL1, IDUA, ZNF837, ARL6IP4, PPCDC, OGFR, GTPBP6, MCRIP1, RUSF1, PRSS53, HAUS5, DDX56, DPP7, RNF215, VAV2, GGT1,
TAFAZZIN, GOLGA6L9, FBRSL1, EMC9, PHPT1, TMEM150A, SAP30BP, GGA1, CFAP410, SIX5, SNRNP35, PGAP3, SCAND1, OVCA2, DRG2, MOGS, ZFPM1, VPS16, CDC42BPG, PABPC1L, CCDC40, ADAMTS13, APBB3, CCS, P4HB,
FSCN3, PEX16, AMY2B, DERL3, CEL, SUPT5H, UBA5, WDR91, NUTM2D, CALCOCO1, WHR1, YJU2, IZUMO4, TMEM134, TMCO4, SPAG4, WHRN, TBC1D3, SIL1, ANXA9, RNF207, SLC49A3, TVP23C-CDRT4, HDAC10, DENND6B,
SPATA20, METTL1, IFT43, PDGFA, JMJD7, PLIN4, ANGEL1, AMY2A, MSTO1, CCDC9B, PHLDB1, SLC25A45, HSD17B8, ARHGEF10L, AP5Z1, ZNF696, ADAMTSL4-AS1, SH3YL1, CIROZ, PAXX, XAB2, FBXO44, ITIH4, EPHB6, ARRDC1,
SPSB3, SGSM2, SRRM2, ZNF598, ERO1B, MUSTN1, DGCR8, KCNQ4, MTG1, GAMT, SEL1L, RPH3AL, YIPF2, CEP170B, IFT140, SCG5, CC2D1B, DVL1, CHKA, RASSF4, DECR2, USP40, SIRT6, CALML6, CDRT4,
CLCN2, ELMO3, CCDC159, GPT2, BAIAP3, PPP6R2, PHKG2, STARD10, STK11IP, PRKRIP1, INPP5J, PPIL2, SCRIB, NISCH, PCED1A, GRAMD1C, ZNF554, THAP3, TBKBP1, GMPPB, TRIM41, NFKB2, NEK8, ARFGAP2, ARRDC1-AS1,
GFUS, PUS1, LCAT, ZNF446, AMY1A, ATAD3C, CEP131, SAFB2, NUTM2B, WDR46, DXO, CPT1B, SHARPIN, SLC38A5, TRIM45, IQCN, KDM8, KLHL17, MAEA, STK36, VARS2, MSANTD2, PIWIL4, SLC4A2, GFER,
TMED6, PPP1R12C, AMY1C, HDHD3, PLPP5, GET4, ABHD12, NEIL1, MPV17L, EIF4EBP3, ASPSCR1, UNK, SEC61A1, RANGAP1, ZNF514, BRAT1, SBNO2, RNF212, TBC1D3C, MBD6, CAPS, CHRNA10, LRSAM1, AMIGO3, MYLK2,
RHBDD3, SLC12A9, GDPD5, ENGASE, CYTH2, INPP5E, STX4, ACBD4, DHX16, TAOK2, CDC34, SLC4A4, TMUB2, SLC25A22, ACP2, BICC1, SIRT3, UPF1, THAP7, SARDH, GATM, PRR5-ARHGAP8, MAP2K2, CAPN10, NOSIP,
COQ8B, ARHGAP8, AVIL, PYROXD2, KMT5C, ANKRD18A, XTBD1, CCDC149, FHIP1B, ABCF3, PPP1R26, GOLGA8J, C14orf93, ZFP41, SURF2, FAM53A, CRYGS, ADHFE1, ANXA4, ZNF862, CLUH, EGFL8, PPP1R10, UFSP1, MTG2,
GSDMD, ABCA7, DMPK, CCDC116, SLC25A27, RAP1GAP, IFT122, TECPR1, NOL3, PACS2, HTT, ARFGAP3, IL17RC, ACCS, MON2, DOT1L, PRR14, GLS2, ULK3, PCMTD1, REXO1, ZGPAT, CIB1, FGFR3, NUMA1,
CDK11A, RBM10, ADAMTS10, GPR108, BRMS1, FPGS, CDH23, ZMYND10, LRRC45, GATD1, SGF29, LPIN3, SCRN2, PPP1R35, NAXD, PAM16, CYB561, PAFAH2, ECHDC2, TBC1D30, GTF3C5, MAST3, GRB10, GTF2F1, RGL2,
MEIS1, DOCK6, FAM156B, ANKRD10, PYCR3, PHKA2, GADD45B, P4HTM, SPATA6L, PLXNB2, ZNF251, SDK1, ITPA, ZNF212, UNC5CL, TMEM63A, COQ8A, STYXL1, KMT5A, ZNF646, MBD3, TRIM39, RGS9, RINL, KLKB1,
GNPTG, H2AJ, PPIB, FREY1, B3GAT3, CATSPER3, CEACAM19, INE1, PMM2, ZNF775, ANO7L1, DRC3, NSUN5, AGAP7P, GOLGA6L10, TNFRSF6B, ATXN7L2, SAT2, RRP1, PACSIN2, ENTPD6, TBC1D24, SLC29A4, DDX11, DHX34,
AMH, ARF5, UCKL1, TRABD, FAM156A, ZNF10, ZNF140, SLC66A1, KAT5, WFIKKN1, MAPK15, TDRD3, ZNF688, LIN37, HGS, PIAS4, KRI1, PTGES2, STXBP2, PPP2R5B, NOP53, CNKSR3, PREB, PPAN, FARP2,
RBM19, INPPL1, ZNF517, SGK2, MINDY1, ZNF783, MATCAP1, TYK2, CFAP44, MAMDC4, ANKRD54, CFAP70, PPP1R37, PPFIA3, CES4A, PLEKHH1, QRICH2, PILRA, BRME1, IL9R, MUM1, LSMEM1, AMT, SEC61B, ZNF467,
PYCR2, ARMCX4, MAPK12, OXLD1, ZNF341, TRMT61A, UPF3A, ZNF497, ANO8, UBXN11, MPRIP, SRCAP, STK11, SLC25A16, TLE6, POLM, LENG9, COL9A3, STIMATE-MUSTN1, MIGA2, DYNC2I2, MYRF, SSC4D, VAX2, RHPN1,
TNFAIP2, ANKRD65, PTPN18, ARVCF, KCNMB3, ZNF587, AFMID, NAA10, PHYHD1, HM13, ARFIP2, RBM20, EEPD1, GLIS3, DAPL1, TARBP2, PEX6, CNKSR1, VWA7, SIRT7, BORCS8, INTS10, LMTK1, UQCC3, LINC03124,
PARP10, BRICD5, MUS81, SPX, EIF4EBP1, SETD6, FRS3, TMC4, PKD1, C16orf86, TIMM9, GPS1, NPDC1, MUC1, ADCK1, SCX, MUTYH, ARMC5, EPS8L1, C19orf25, RIDA, MLXIP, ASB16-AS1, ME3, LZTS2,
SYT15, FUZ, CUL7, ARFRP1, CITED4, NMRK1, CCDC12, RUFY1, HDAC11, SLX1A, MYO7A, PTPRN, TTLL3, KLHDC9, ACTR3C, DNAJB2, SPOUT1, CLCN7, AQP1, ABCA5, SYBU, PPAN-P2RY11, SLC25A39, TEKTIP1, AGPAT2,
ENTREP2, ZNF202, TGFB3, KRABD3, SYVN1, ZNF502, NUDT9, FZR1, ABCB8, ETV2, ADCY6, ACACB, GPT, STARD3, CCDC107, C3orf52, SIN3B, ARHGEF4, TMEM208, CAPN12, PPP1R13B, TMPRSS3, C19orf18, LTBP3, PHLDB3,
MIIP, SMPD2, ELOF1, GHRL, ENOSF1, STK25, METAP1D, ANKRD20A2P, SURF1, RDH13, ZBTB42, MICALL2, WBP1, CDNF, IER2, PALD1, SPEF1, ENDOV, RRP12, ERN1, RAB2B, CASP9, TRIM66, CNPY3, JMJD8,
CUL9, APBA3, COG4, CXCL2, BACE1, ANGPTL4, PLEKHG3, PARD6A, ACSF3, JMJD4, TM7SF2, PWWP2B, ZC3H3, SLC25A37, MAFK, TLE2, NT5C3B, ATAD3A, CBFA2T3, ENTPD3, AOPEP, NPM2, TRAF2, PLIN1, MCRS1,
CYP4V2, TNK2, NEURL1, IL32, C1orf35, EXOC3, TBL3, MARK3, SFSWAP, PMF1, ICA1, MYO18A, UBALD1, WNT11, EML3, FKBP11, TRIM73, PCSK1N, CRELD2, BGLAP, EMC10, EOLA2, MAP3K10, ZNF839, JAG2,
ZNF282, TRAPPC14, FGFR4, POMT1, VMAC, PLCH2, MLLT6, ARHGAP39, ZNF335, C6orf136, TBX6, HSBP1L1, AGAP4, FBXO24, TMEM91, SHPK, ADRA2A, DHPS, RPP21, SLC12A7, LENG1, PTP4A3, SS18L1, DEPP1, MVP,
ELAPOR1, TEKT2, DLG3, CDPF1, KCNQ1, HSD3B7, ABCD4, SPATA2L, MACROD1, USE1, ZNF189, SRPRB, ANAPC5, CERS4, MCF2L, PPOX, NAGK, CD2BP2, DGKQ, CABIN1, ABCC3, CLDND2, RAD52, ROGDI, IKBKB,
ABCC6, KCNJ15, HPX, GCDH, MUC20, SUN1, CYP2E1, UCN, TBC1D9B, SULT1A3, FAHD2A, SRSF6, SLC3A1, SRC, PRRG2, GADD45G, TRPM4, RASEF, FAM27C, EPS8L2, LRRC24, ARHGEF19, SLC35H1, IQCC, SPTBN2,
CHPF2, ZNHIT1, FAM167B, AKT1, TMEM163, BAHCC1, WDR73, SLC27A1, ITFG2, AP1G2, ACAA1, ARPIN, RWDD3, AAAS, EXOC3-AS1, LFNG, HEYL, NENF, POLD4, MKNK2, SERGEF, SPSB2, DNASE1, CCDC191, LRG1,
CAMTA2, AP2A2, NCBP3, ADAT3, ATF4, AGFG2, LARP1B, RAPGEF3, KCNJ5, NDUFV1, UBAP1L, CTNS, INTS3, ATG16L2, AARSD1, AGER, SRCIN1, TBC1D8, RNPEPL1, TRPC4AP, ALB, NAGLU, NAPSA, ALS2CL, FAAP20,
XBP1, KDM4B, BTNL9, PLXNB3, CCDC137, CHDH, PUSL1, USP19, SDF4, FBXL15, PLEKHJ1, SBF1, NUTM2E, ISYNA1, LIN7B, ANKRD20A4P, XKR8, TPCN2, SLC75A1, PTDSS2, DRD4, CLK4, CLMN, ARAP1, PHETA2,
CAMSAP3, FAM174B, SPHK2, IP6K2, SLC6A16, IMPA2, ALDH1L1, ARSD, HEXIM2, ZNF69, BBLN, CBX6, WDR45, USF1, TSEN54, SUPT6H, MAP3K11, MPST, SLC25A29, CIMAP1B, ITPRID2, WNK2, KRTCAP2, ZNF354A, GRB7,
PGAP6, ZNF33B, LTO1, SLC25A14, SETD4, WWP2, RNF214, ARHGEF16, RHBDF2, LTC4S, TRIP10, CARS2, CBY1, SPATA13, CACFD1, VPS28, PHYKPL, CHMP6, SLC25A28, RFX1, EBF4, RPGR, MT1F, SPTBN4, TEX29,
MED16, ZDHHC1, PARP6, GNAS, SYTL1, NBEAL1, FAM174C, LINC01590, H4C16, SERF2, NAA16, PRMT7, LOXL4, LYRM9, ANKRD20A1, BCL3, GTF2IRD2B, MYH3, TMEM63C, CYP46A1, NHSL3, NECAB3, SUSD4, ATP5F1D, TTC7A,
TMEM120B, RBCK1, SSBP4, TMEM260, ATG2A, PLXNA2, PEX11G, HECTD3, RRS1, ZNF593, ANPEP, FSTL3, TLE5, SSH3, IKBKG, EPHA10, CRIPAK, ZXDC, ZNF785, WWC1, SAFB, TRIR, ZBTB40, NKD2, BBS1,
METTL27, CRAT, ABCA10, GOLGA7B, CSDC2, PABPC4, GSTM2, HHEX, NADSYN1, CBX8, CEP72, PSMB10, DPM3, TPGS1, TRAF5, BIN3, PHF1, TXNRD2, C22orf46P, STX16, CGN, TMEM51, KLHL42, ZDHHC8, DMWD,
ELF3, MRPL12, SULT1A4, ZSCAN31, DHX38, ZNF276, MXD4, PABPN1, MCRIP2, NSMF, ADAP1, PLPP2, TNS2, ERMARD, SIGIRR, SSNA1, SIK1, ZFPL1, THOC7, H1-4, CPLX1, SLC44A3, DFFB, DDX54, CFAP298,
KCNC3, CABP7, SCG2, ZMYND15, GNL1, HDAC6, TIMCC, PGBD2, JADE1, CENATAC, FMO5, PHETA1, CCDC183, CHD5, DDX42, AKAP8, FBXO31, AHSA2P, PELI3, ZNF414, SETD1A, PER2, PMFBP1, PIM3, SLC25A34,
GARIN1A, RCL1, CD151, MYO15B, ANKZF1, CCDC180, ZNF700, UBXN6, MCCC1, PLXNA3, SUMF2, DNAH1, GEMIN8, PFKL, ZFYVE27, SYT7, HSCB, ZNF600, PRKD2, ASPHD1, DERL2, ATN1, GOLGA8IP, PSMD6, TRIM65,
KCNJ11, FKBP8, RANBP10, TRADD, NUPR1, ATP13A1, RASD1, SLC8B1, ZNF7, ZNF23, UBE2J2, C2orf68, PRX, CDK20, CYP21A2, DCST2, FAM149A, RUSC2, GGA2, LIME1, BAAT, RHOV, GFI1, FBXW5, FGFRL1,
FICD, HES4, BCAR1, ANKMY1, PITPNM2, MT1X, SLC27A3, FOXRED1, TCHP, CFAP43, P2RY11, SFI1, NOSTRIN, LCN12, FURIN, TMEM86B, DCAF15, NRG4, FAM24B, CAMK2N2, GRID2IP, MTA1, ZC3H7B, TEDC1, TNK1,
MPP3, GPS2, CCDC106, THOC6, CYP2D6, CTU2, MST1, MAN1B1, CHLSN, RUNDC3A, TCEA3, STAP2, SLC12A4, DTWD1, TRIM39-RPP21, SHANK2, AGAP3, ASAP3, DIS3L2, SAXO5, TTC34, GAA, HKDC1, CASZ1, YPEL3,
ARHGAP33, EXOC3L2, ACTL10, TRIM74, NPIPP1, MC1R, CCDC157, EML2, NFKBID, CHD3, GPAT4, SPR, BRD9, ZC2HC1C, PEX39, GPAA1, FBXO2, SLC26A11, TACSTD2, MCM3AP, TEX264, PRPF6, NBR2, IQCE, AURKAIP1,
HMG20B, KLHL22, SAP25, LYG1, SYNE4, SETD1B, HPD, TNRC18, NELFA, SEMA4G, MAP3K14, SFXN4, WDFY2, ELL, KAT8, GSTO2, CACNA1D, COL11A2, RELB, ARPC4-TTLL3, ABCD1, RALGDS, FGF17, GRIPAP1, WDR83OS,
GTF2IRD2, ANTKMT, CLTRN, C4A, LRCH4, GGA3, MYO5C, TMEM161A, NCOR2, PLEKHA7, DGKZ, PIK3AP1, EDC4, NCKAP5L, SYP, KCNC4, CCDC17, PCGF3, CIC, KDM5C, POLG, CASKIN2, GSE1, KIAA0319

Low expression (1789):
SMG8, ZNF518B, BLTP3B, DIPK2A, SMAD2, PGK1, XRCC4, ADO, ZBTB6, LIN54, ZDHHC20, YWHAB, PAQR3, RAD1, SUMO3, PPP2R2A, MFAP3, KLHL20, SLC5A3, PRORP, PIGK, RBM18, OBI1, ARPC2, MTPN,
SOCS5, RNF145, CFAP20, MMGT1, UBQLN2, CDC123, CKAP2, PANK3, UXS1, PALB2, MTM1, DR1, KIF20B, SMC2, CDC23, MOB4, GRB2, ALKBH5, CBL, MYO9A, SIRAL1, DUS4L, AP3M2, TAB2, RC3H2,
FEM1B, YY1, LNPK, H2AC11, ZNF367, GTF2H3, BAG4, MANEA, LMBR1, ASB7, PTDSS1, PHF20, RAB8B, CHM, TMEM184C, VPS35, PRR11, UQCRFS1, POLE3, BTBD1, ZNF426, ATG3, C1D, GXYLT1, ZNF17,
EXOC2, PEX19, METTL6, ABRAXAS2, G3BP2, GTF2A1, FOXN2, HDIP1, PSMB2, TCEANC2, FANCB, FBXO45, MOSPD2, STAMBP, TFAM, FNIP1, NETO2, GSK3B, CDKL3, MYBL1, RRAGC, STRN, PTCD2, INTS2, SAMD8,
F2R, ZNF416, GNA13, RAD51AP1, PAK2, METTL9, ELP3, FKBP1C, ZNF614, SLIRP-OT1, SGO2, CENPL, ZNF304, PTTG1, IDI1, BRMS1L, DCLRE1B, ANKUB1, VRK1, VTA1, PGAM4, CRKL, METTL8, UBE2G1, PPP2CA,
ZNF322P1, H2BC11, CDYL, DYNC1LI1, TGS1, MAPRE1, RACGAP1, THAP11, TMEM161B, RRM1, RPA1, ABHD17B, TSLIG2, CDC73, FBXO5, TRMT10C, EAF1, EPHX3, UBE2T, UBE2N, SLC16A1, NPAT, WDR82, UBE2D1, ABCB7
